Organism: Homo sapiens
Source: Harmonizome dataset HumanCyc Pathways
Set type: pathway
Association: protein-pathway associations from curated pathways
Measurement: association by literature curation

Genes (9):
GPI PGM3 HKDC1 GNPDA2 GCK UAP1 GNPNAT1 GALE GNPDA1

Gene set: UDP-N-acetyl-D-galactosamine biosynthesis II
Link: http://humancyc.org/HUMAN/NEW-IMAGE?type=PATHWAY&object=PWY-5514
